GO term: uridine catabolic process
Species: Xenopus laevis
Database: Gene Ontology annotations
Description: The chemical reactions and pathways resulting in the breakdown of uridine, uracil riboside, a ribonucleoside very widely distributed but occurring almost entirely as phosphoric esters in ribonucleotides and ribonucleic acids.
Identifier: GO:0006218
Synonyms: uridine breakdown; uridine catabolism; uridine degradation
Parent terms: is a uridine metabolic process; is a pyrimidine ribonucleoside catabolic process
Aspect: biological process
Evidence codes: IEA electronic annotation

Genes annotated directly (2):
- upp2.S (uridine phosphorylase 2 S homeolog): acts upstream of or within, IEA
- upp2.L (uridine phosphorylase 2 L homeolog): acts upstream of or within, IEA
